Kinome_1335
Homo sapiens, DSigDB

Evidence: kinase inhibitor profiling, Roche panel

Targets (9):
- AKT1 (AKT serine/threonine kinase 1): Ki 10.0 nM
- AKT3 (AKT serine/threonine kinase 3): Ki 10.0 nM
- CLK4 (CDC like kinase 4): Ki 5.01187 nM
- PRKG1 (protein kinase cGMP-dependent 1): Ki 1.25893 nM
- PRKX (protein kinase cAMP-dependent X-linked catalytic subunit): Ki 1.0 nM
- ROCK1 (Rho associated coiled-coil containing protein kinase 1): Ki 3.98107 nM
- ROCK2 (Rho associated coiled-coil containing protein kinase 2): Ki 3.98107 nM
- RPS6KA3 (ribosomal protein S6 kinase A3): Ki 5.01187 nM
- RPS6KB1 (ribosomal protein S6 kinase B1): Ki 1.99526 nM
